# manganese toxicity resistant

Organism: Caenorhabditis elegans
Source: WormBase phenotype annotations

Animals fail to exhibit toxicity to the concentration of manganese that elicits a response in control animals. Alternatively, animals require increased concentration or longer exposure to this compound to elicit the response compared to control animals. In C. elegans toxic responses to manganese include dopamine (DA) neuron neurodegeneration.

Genes whose perturbation gives this phenotype (5):
- C18D11.3 (Fcf2 domain-containing protein): (RNAi) WBPaper00048663
- djr-1.1 (Glutathione-independent glyoxalase DJR-1.1): (allele) WBPaper00044740
- smf-1 (NRAMP-like transporter smf-1): (allele) WBPaper00035259; (RNAi) WBPaper00035259; (RNAi) WBPaper00048663
- trt-1 (Telomerase reverse transcriptase): (allele) WBPaper00050092
- ttm-1 (Zinc transporter ttm-1): (RNAi) WBPaper00048663

Identifier: WBPhenotype:0001904
Parent terms: is a chemical resistant; is a manganese response variant
